# endonucleolytic cleavage to generate mature 3'-end of SSU-rRNA from (SSU-rRNA, 5.8S rRNA, LSU-rRNA)

Organism: Gallus gallus
Source: Gene Ontology annotations
Aspect: biological process
Evidence codes: IBA biological aspect of ancestor

Endonucleolytic cleavage at the 3'-end of the SSU-rRNA from an originally tricistronic rRNA transcript that contained the Small Subunit (SSU) rRNA, the 5.8S rRNA, and the Large Subunit (LSU) rRNA in that order from 5' to 3' along the primary transcript, to produce the mature end of the SSU-rRNA.

Genes annotated directly (1):
- RPS21 (ribosomal protein S21): involved in, IBA

Identifier: GO:0000461
Parent terms: is a endonucleolytic cleavage of tricistronic rRNA transcript (SSU-rRNA, 5.8S rRNA, LSU-rRNA); is a rRNA 3'-end processing; part of maturation of SSU-rRNA from tricistronic rRNA transcript (SSU-rRNA, 5.8S rRNA, LSU-rRNA)
